Cell type: Regulatory T(Treg) cell, Cerebrospinal fluid
Species: Homo sapiens
Database: CellMarker 2.0
Cell Ontology: CL:0000815
Papers: The Role of Hemoglobin Subunit Delta in the Immunopathy of Multiple Sclerosis: Mitochondria Matters. Frontiers in immunology 2021 (PMID 34504491)
Tissue: Cerebrospinal fluid
Condition: normal

Marker genes (5):
- CCR10 (C-C motif chemokine receptor 10): experiment (PMID 34504491)
- CCR4 (C-C motif chemokine receptor 4): experiment (PMID 34504491)
- CTLA4 (cytotoxic T-lymphocyte associated protein 4): experiment (PMID 34504491)
- FOXP3 (forkhead box P3): experiment (PMID 34504491)
- IL2RA (interleukin 2 receptor subunit alpha): experiment (PMID 34504491)
